cell-cell adhesion
Homo sapiens, Gene Ontology annotations

The attachment of one cell to another cell via adhesion molecules.

Identifier: GO:0098609
Parent terms: is a cell adhesion
Child terms with annotated genes: endocardial cushion fusion (4); homophilic cell-cell adhesion (176); heterophilic cell-cell adhesion (51); neuron cell-cell adhesion (18); leukocyte cell-cell adhesion (60); calcium-independent cell-cell adhesion (21); calcium-dependent cell-cell adhesion (44); neuronal-glial interaction involved in cerebral cortex radial glia guided migration (1); neuronal-glial interaction involved in hindbrain glial-mediated radial cell migration (1); cell-cell adhesion mediated by integrin (18); homotypic cell-cell adhesion (54); heterotypic cell-cell adhesion (38); cell-cell adhesion mediated by cadherin (38); chorio-allantoic fusion (3); epithelial cell-cell adhesion (20); synaptic membrane adhesion (32)
Aspect: biological process
Further genes annotated only to more specific terms: 315
Evidence codes: IBA biological aspect of ancestor; IDA direct assay; IEA electronic annotation; IEP expression pattern; IGI genetic interaction; IMP mutant phenotype; IPI physical interaction; ISS sequence or structural similarity; NAS non-traceable author statement; TAS traceable author statement

Genes annotated directly (78):
- ADGRL3 (adhesion G protein-coupled receptor L3): involved in, IDA PMID:26235030; IBA; IEA
- ADGRV1 (adhesion G protein-coupled receptor V1): involved in, NAS PMID:11606593
- ANXA9 (annexin A9): involved in, IDA PMID:10899159
- CBLL1 (Cbl proto-oncogene like 1): involved in, IDA PMID:11836526
- CD177 (CD177 molecule): involved in, IMP PMID:17580308
- CD2 (CD2 molecule): involved in, NAS PMID:7544493; IEA
- CD200 (CD200 molecule): involved in, ISS (occurs in spleen)
- CD24 (CD24 molecule): involved in, NAS PMID:15633604
- CD33 (CD33 molecule): involved in, IMP PMID:10206955; IMP PMID:7718872
- CD34 (CD34 molecule): involved in, IDA PMID:15249540; IBA
- CD44 (CD44 molecule (IN blood group)): involved in, NAS PMID:1922057
- CD58 (CD58 molecule): involved in, NAS PMID:7544493
- CD93 (CD93 molecule): involved in, IDA PMID:11994479; IBA
- CDH1 (cadherin 1): involved in, IDA PMID:16338932; IEA
- CDH10 (cadherin 10): involved in, NAS PMID:10861224; IEA
- CDH2 (cadherin 2): involved in, IMP PMID:31585109; IEA; ISS
- CDH24 (cadherin 24): acts upstream of or within, IDA PMID:12734196 | involved in, IDA PMID:12734196; IEA
- CDH5 (cadherin 5): involved in, IDA (occurs in trophoblast cell; occurs in endothelial cell) PMID:15572031; IEA
- CDH7 (cadherin 7): involved in, NAS PMID:10861224; IEA
- CDH9 (cadherin 9): involved in, NAS PMID:10861224; IEA
- CDSN (corneodesmosin): acts upstream of or within, IDA PMID:11739386 | involved in, IBA
- CLDN2 (claudin 2): involved in, ISS; IEA
- COL13A1 (collagen type XIII alpha 1 chain): involved in, IEP PMID:10865988
- COL14A1 (collagen type XIV alpha 1 chain): involved in, NAS PMID:9427527
- COL19A1 (collagen type XIX alpha 1 chain): involved in, NAS PMID:1639419
- COL8A2 (collagen type VIII alpha 2 chain): involved in, NAS PMID:2019595
- CRNN (cornulin): involved in, IDA PMID:2631556
- CSTA (cystatin A): involved in, IMP PMID:21944047
- CTNNA2 (catenin alpha 2): involved in, ISS; IBA
- CTNNA3 (catenin alpha 3): involved in, IPI with CTNNB1 PMID:11590244; IBA; IEA
- CX3CL1 (C-X3-C motif chemokine ligand 1): involved in, TAS (occurs in neuron) PMID:24352739; ISS (occurs in aortic smooth muscle cell)
- CYFIP2 (cytoplasmic FMR1 interacting protein 2): involved in, IDA PMID:15048733
- DLG1 (discs large MAGUK scaffold protein 1): involved in, IDA PMID:14699157; IBA
- DLG5 (discs large MAGUK scaffold protein 5): involved in, NAS PMID:12353226
- DSC3 (desmocollin 3): involved in, IMP PMID:19717567; IBA
- DSG1 (desmoglein 1): involved in, NAS PMID:1711210; ISS; IBA; IEA
- DSG2 (desmoglein 2): involved in, IBA; IEA
- DSG3 (desmoglein 3): involved in, ISS; IBA
- DSP (desmoplakin): involved in, IMP PMID:25733715; ISS; IBA
- EGFR (epidermal growth factor receptor): involved in, IMP PMID:12435727
- ESAM (endothelial cell adhesion molecule): involved in, IDA PMID:20298433; IEA
- F11R (F11 receptor): involved in, IDA PMID:14749337
- FBLIM1 (filamin binding LIM protein 1): involved in, IMP PMID:19074766; IBA
- FGFRL1 (fibroblast growth factor receptor like 1): involved in, IMP PMID:18061161
- FLRT3 (fibronectin leucine rich transmembrane protein 3): involved in, IDA PMID:26235030; IEA
- ITGA5 (integrin subunit alpha 5): involved in, IBA; IEA
- ITGA8 (integrin subunit alpha 8): involved in, NAS PMID:7768999; IBA
- ITGAL (integrin subunit alpha L): involved in, IBA; IEA; ISS (occurs in T cell) PMID:12652296
- ITGAM (integrin subunit alpha M): involved in, NAS PMID:20199584; IBA
- ITGB2 (integrin subunit beta 2): involved in, NAS PMID:20199584; IEA; ISS (occurs in T cell) PMID:12652296
- JAM2 (junctional adhesion molecule 2): involved in, NAS PMID:10779521; IMP PMID:24357068
- JAM3 (junctional adhesion molecule 3): involved in, IDA PMID:11823489; IDA PMID:19740376; IMP PMID:24357068; IBA; 1 more
- JUP (junction plakoglobin): involved in, IDA PMID:18937352; IMP PMID:20859650; IBA
- LGALS1 (galectin 1): involved in, IDA PMID:18796645
- LGALS2 (galectin 2): involved in, IDA PMID:15356130
- MAG (myelin associated glycoprotein): involved in, ISS; IEA
- MMP24 (matrix metallopeptidase 24): involved in, ISS; IEA
- MPZ (myelin protein zero): involved in, IMP PMID:18337304; IBA
- NECTIN1 (nectin cell adhesion molecule 1): involved in, NAS PMID:12885915
- NLGN2 (neuroligin 2): involved in, NAS PMID:10892652
- NPHP1 (nephrocystin 1): involved in, NAS PMID:12006559
- NPHP4 (nephrocystin 4): involved in, NAS PMID:12006559
- NRCAM (neuronal cell adhesion molecule): involved in, NAS PMID:8812479; IBA
- PECAM1 (platelet and endothelial cell adhesion molecule 1): involved in, IDA (occurs in trophoblast cell; occurs in endothelial cell) PMID:15572031; IMP PMID:17580308; IBA
- PIP5K1C (phosphatidylinositol-4-phosphate 5-kinase type 1 gamma): involved in, TAS PMID:19889969
- PKD1L1 (polycystin 1 like 1, transient receptor potential channel interacting): involved in, NAS PMID:11863367
- PKP2 (plakophilin 2): involved in, NAS PMID:8922383; IEA; ISS; IBA
- PLEKHG4B (pleckstrin homology and RhoGEF domain containing G4B): involved in, IDA PMID:33310911
- PSEN1 (presenilin 1): acts upstream of or within, IMP PMID:11953314
- ROPN1B (rhophilin associated tail protein 1B): involved in, NAS PMID:11278869
- SCRIB (scribble planar cell polarity protein): involved in, IGI PMID:16344308; IBA
- SELP (selectin P): involved in, IDA PMID:37184585
- SIGLEC1 (sialic acid binding Ig like lectin 1): involved in, NAS PMID:11133773
- SRPX2 (sushi repeat containing protein X-linked 2): involved in, IDA PMID:19065654; IBA
- UNC5D (unc-5 netrin receptor D): involved in, IDA PMID:26235030
- VMP1 (vacuole membrane protein 1): involved in, IMP PMID:17724469
- VNN1 (vanin 1): involved in, IEA; ISS PMID:11491533
- ZAN (zonadhesin): involved in, NAS PMID:9126492

Genes annotated directly: involved in, IEA (53):
ANXA1 ANXA2 BAIAP2 BAIAP2L1 BMP7 CD47 CDC42EP1 CDH11 CDH12 CDH13 CDH15 CDH17 CDH18 CDH19 CDH20 CDH22 CDH26 CDH3 CDH4 CDH6 CDH8 CDHR1 CDHR2 CDHR3 CLSTN3
CNN3 DCHS2 FAT2 FAT4 ICAM1 ICAM2 ICAM3 ICAM4 ICAM5 KRT18 LAMA3 LRP6 MADCAM1 PAK4 PDLIM1 PDLIM5 PKD1 PLEKHA7 PPP1CA PRICKLE1 RAB10 S100A11 SIRPA STXBP6 TMIGD1
TMOD3 TRIM29 VCAM1

Genes annotated directly: involved in, IEA; IBA (8):
- PKP4 (plakophilin 4)
- ARVCF (ARVCF delta catenin family member)
- PKP1 (plakophilin 1)
- VEZT (vezatin, adherens junctions transmembrane protein)
- CDH16 (cadherin 16)
- CTNND2 (catenin delta 2)
- CTNND1 (catenin delta 1)
- PKP3 (plakophilin 3)

Genes annotated directly: involved in, IBA (68):
BOC, CDH23, CDHR5, CDON, CNTN1, CNTN5, CTNNA1, CTNNB1, DCC, DCHS1, DLG2, DLG3, DLG4, DSC1, DSC2, DSG4, EPCAM, ICOS, IGDCC3, IGDCC4, IGSF11, IGSF5, ITGA1, ITGA10, ITGA11,
ITGA2, ITGA2B, ITGA3, ITGA4, ITGA6, ITGA7, ITGA9, ITGAD, ITGAE, ITGAV, ITGAX, ITGB1, ITGB4, ITGB5, ITGB6, ITGB7, ITGB8, ITGBL1, KIRREL1, KIRREL2, KIRREL3, LIMS1, LIMS2, LPP, LRRC7,
MPZL2, NEO1, NFASC, NPHS1, PCDH8, PERP, PLPP3, PRTG, ROBO2, TACSTD2, TJP1, TJP2, TJP3, TLN1, TLN2, TMEM47, VSIG10, VSIG10L2

Genes annotated directly: involved in, ISS (4):
- TENM2 (teneurin transmembrane protein 2)
- CEACAM1 (CEA cell adhesion molecule 1)
- THY1 (Thy-1 cell surface antigen)
- PKHD1 (PKHD1 ciliary IPT domain containing fibrocystin/polyductin)

Complexes and other annotated entities (3):
- Galectin-1 complex: involved in, IDA PMID:18796645
- Integrin alphaM-beta2 complex: involved in, NAS PMID:20199584
- Galectin-2 complex: involved in, IDA PMID:15356130
